Gene set: Nonspecific chest pain
Species: Homo sapiens
Database: Enrichr library PheWeb 2019
Set type: genes mapped to variants associated with a trait
Resource: http://pheweb.sph.umich.edu/

Genes (19):
AC011897.1 ACP7 AJAP1 AP3B1 CAB39 CATSPERB DIPK2A GRIK2 KCNJ2 LRP5L MRPS27 RP11-894J14.5 SFMBT1 SORCS1 SUMF1 TMEM132C TMEM38B WRN ZNF563
